Gene group: Alpha tubulins (A-TUB)
Species: Drosophila melanogaster
Database: FlyBase gene groups
Identifier: FBgg0000251
Parent terms: subgroup of Tubulins (TUB)

Members (5):
alphaTub84D, alphaTub67C, alphaTub84B, CG7794, alphaTub85E
